Disease: Tyrosinemia, Type I
Species: Homo sapiens
Database: DisGeNET, all sources
UMLS: C0268490
Class: Disease or Syndrome

Score 0.3 or more (3):
- FAH (fumarylacetoacetate hydrolase)
- HPD (4-hydroxyphenylpyruvate dioxygenase)
- TAT (tyrosine aminotransferase)

Score below 0.1, mostly text-mined (15):
- HPPD (Hypertelorism, preauricular sinus, punctal pits, and deafness)
- ACAT1 (acetyl-CoA acetyltransferase 1)
- AFP (alpha fetoprotein)
- ALAD (aminolevulinate dehydratase)
- ERCC1 (ERCC excision repair 1, endonuclease non-catalytic subunit)
- GSTZ1 (glutathione S-transferase zeta 1)
- IDUA (alpha-L-iduronidase)
- NAA10 (N-alpha-acetyltransferase 10, NatA catalytic subunit)
- MAT1A (methionine adenosyltransferase 1A)
- OGG1 (8-oxoguanine DNA glycosylase)
- OTC (ornithine transcarbamylase)
- TTR (transthyretin)
- TYR (tyrosinase)
- REEP5 (receptor accessory protein 5)
- PCSK9 (proprotein convertase subtilisin/kexin type 9)
